Organism: Mus musculus
Source: Alliance of Genome Resources disease annotations
Evidence codes: IEA electronic annotation

Associated genes (1):
- Tor1a (torsin family 1, member A (torsin A)): implicated via orthology, IEA based on TOR1A (Hsa)

Disease: arthrogryposis multiplex congenita-5
An arthrogryposis multiplex congenita that has material basis in homozygous or compound heterozygous mutation in the TOR1A gene on chromosome 9q34.
Identifier: DOID:0080981
Synonyms: AMC5
Parent terms: is a arthrogryposis multiplex congenita
